positive regulation of cell cycle G2/M phase transition (GO:1902751)
Homo sapiens, miEAA, GO Annotations indirect mature

microRNAs (164):
hsa-miR-93-5p, hsa-miR-4676-5p, hsa-miR-33a-3p, hsa-miR-4521, hsa-miR-3117-5p, hsa-miR-8087, hsa-let-7b-5p, hsa-miR-4800-5p, hsa-miR-1252-3p, hsa-miR-203a-3p, hsa-miR-1827, hsa-miR-3138, hsa-miR-23b-3p, hsa-miR-5694, hsa-miR-26b-5p, hsa-miR-3200-5p, hsa-miR-34b-5p, hsa-miR-449a, hsa-miR-3714, hsa-miR-5692c, hsa-miR-5187-3p, hsa-miR-195-5p, hsa-miR-125b-5p, hsa-miR-409-3p, hsa-miR-513a-5p,
hsa-miR-202-3p, hsa-miR-4318, hsa-miR-4780, hsa-miR-4524b-5p, hsa-miR-607, hsa-miR-27b-3p, hsa-miR-542-3p, hsa-miR-424-5p, hsa-miR-548c-3p, hsa-miR-31-5p, hsa-miR-648, hsa-miR-8085, hsa-miR-215-5p, hsa-miR-4484, hsa-miR-489-3p, hsa-miR-98-5p, hsa-miR-4428, hsa-miR-646, hsa-miR-374b-3p, hsa-miR-4450, hsa-miR-623, hsa-miR-30c-1-3p, hsa-miR-449c-5p, hsa-let-7i-5p, hsa-miR-625-5p,
hsa-miR-3118, hsa-miR-200b-5p, hsa-miR-8053, hsa-miR-5197-3p, hsa-miR-93-3p, hsa-miR-149-5p, hsa-miR-4287, hsa-miR-30c-2-3p, hsa-miR-15a-5p, hsa-miR-6788-5p, hsa-miR-6780b-3p, hsa-miR-144-3p, hsa-miR-1233-5p, hsa-miR-936, hsa-miR-134-5p, hsa-miR-128-3p, hsa-miR-4252, hsa-miR-5186, hsa-let-7f-5p, hsa-miR-142-3p, hsa-miR-4519, hsa-miR-1277-5p, hsa-miR-4696, hsa-miR-320a-3p, hsa-miR-7157-5p,
hsa-miR-122b-5p, hsa-miR-4709-5p, hsa-miR-3646, hsa-miR-598-3p, hsa-miR-92a-3p, hsa-miR-921, hsa-miR-200a-5p, hsa-miR-16-1-3p, hsa-miR-6820-3p, hsa-miR-6838-5p, hsa-miR-6888-5p, hsa-miR-6891-5p, hsa-miR-4524a-5p, hsa-let-7a-5p, hsa-miR-3133, hsa-miR-192-5p, hsa-miR-575, hsa-miR-3671, hsa-miR-4274, hsa-miR-92b-3p, hsa-miR-7114-5p, hsa-miR-4468, hsa-miR-4500, hsa-miR-221-3p, hsa-miR-4504,
hsa-miR-3173-3p, hsa-miR-524-5p, hsa-let-7d-5p, hsa-let-7e-5p, hsa-miR-605-3p, hsa-miR-25-3p, hsa-let-7g-5p, hsa-miR-32-3p, hsa-miR-125a-5p, hsa-miR-182-5p, hsa-miR-503-5p, hsa-miR-296-3p, hsa-miR-520d-5p, hsa-miR-6878-5p, hsa-miR-3164, hsa-miR-3163, hsa-miR-6894-5p, hsa-miR-5680, hsa-miR-3529-3p, hsa-miR-508-3p, hsa-miR-6778-5p, hsa-miR-4685-3p, hsa-miR-216a-3p, hsa-miR-421, hsa-miR-2115-3p,
hsa-miR-3927-3p, hsa-miR-4635, hsa-miR-16-5p, hsa-miR-27a-3p, hsa-miR-222-3p, hsa-miR-2392, hsa-miR-6816-3p, hsa-miR-4680-3p, hsa-miR-194-3p, hsa-miR-4709-3p, hsa-miR-2682-5p, hsa-let-7c-5p, hsa-miR-497-5p, hsa-miR-6831-5p, hsa-miR-15b-5p, hsa-miR-5692b, hsa-miR-8080, hsa-miR-186-5p, hsa-miR-556-5p, hsa-miR-34a-5p, hsa-miR-34c-5p, hsa-miR-3606-5p, hsa-miR-4310, hsa-miR-6809-5p, hsa-miR-4458,
hsa-miR-193b-3p, hsa-miR-3605-5p, hsa-miR-548au-3p, hsa-miR-4427, hsa-miR-449b-5p, hsa-miR-187-5p, hsa-miR-3681-3p, hsa-miR-6731-5p, hsa-miR-586, hsa-miR-1288-5p, hsa-miR-3121-3p, hsa-miR-548v, hsa-miR-4477b, hsa-miR-3185
